Organism: Xenopus laevis
Source: Alliance of Genome Resources disease annotations
Evidence codes: IEA electronic annotation

Associated genes (2):
- sox2.L (SRY-box 2 L homeolog): implicated via orthology, IEA based on SOX2 (Hsa)
- sox2.S (SRY-box 2 S homeolog): implicated via orthology, IEA based on SOX2 (Hsa)

Disease: syndromic microphthalmia 3
A syndromic microphthalmia characterized by clinical anophthalmia or microphthalmia, with various extraocular symptoms that has material basis in heterozygous mutation in the SOX2 gene on chromosome 3q26.33.
Identifier: DOID:0111801
Synonyms: AEG syndrome; anophthalmia/microphthalmia-esophageal atresia syndrome; anophthalmia, cinical, with associated anomalies; anophthalmia clinical with associated anomalies; anophthalmia-esophageal-genital syndrome; anophthalmia microphthalmia esophageal atresia
Parent terms: is a autosomal dominant disease; is a syndromic microphthalmia; is a esophageal atresia; is a Nervous System Malformations
